Organism: Homo sapiens
Source: Harmonizome dataset DisGeNET Gene-Disease Associations
Set type: disease
Association: gene-disease associations curated from genetic association studies
Measurement: genetic association by data aggregation from genome-wide association and other genetic association studies

Genes (125):
- ABCA2 (ATP binding cassette subfamily A member 2)
- ABCA3 (ATP binding cassette subfamily A member 3)
- ABCG2 (ATP binding cassette subfamily G member 2 (JR blood group))
- ABR (ABR activator of RhoGEF and GTPase)
- AKT1 (AKT serine/threonine kinase 1)
- AQP1 (aquaporin 1 (Colton blood group))
- AQP2 (aquaporin 2)
- AQP4 (aquaporin 4)
- AQP6 (aquaporin 6)
- AR (androgen receptor)
- ARTN (artemin)
- ASL (argininosuccinate lyase)
- BASP1 (brain abundant membrane attached signal protein 1)
- BCL2 (BCL2 apoptosis regulator)
- BDNF (brain derived neurotrophic factor)
- BRAF (B-Raf proto-oncogene, serine/threonine kinase)
- CASP8 (caspase 8)
- CAT (catalase)
- CAV1 (caveolin 1)
- CCND1 (cyclin D1)
- CCND3 (cyclin D3)
- CCNH (cyclin H)
- CD163 (CD163 molecule)
- CD274 (CD274 molecule)
- CD44 (CD44 molecule (IN blood group))
- CDKN1A (cyclin dependent kinase inhibitor 1A)
- CDKN1B (cyclin dependent kinase inhibitor 1B)
- CDKN2A (cyclin dependent kinase inhibitor 2A)
- COX8A (cytochrome c oxidase subunit 8A)
- CRLF1 (cytokine receptor like factor 1)
- CSF1 (colony stimulating factor 1)
- CXCR4 (C-X-C motif chemokine receptor 4)
- CYP2E1 (cytochrome P450 family 2 subfamily E member 1)
- DCTN6 (dynactin subunit 6)
- EGF (epidermal growth factor)
- EGFR (epidermal growth factor receptor)
- EIF4A1 (eukaryotic translation initiation factor 4A1)
- EIF4A2 (eukaryotic translation initiation factor 4A2)
- EIF4E (eukaryotic translation initiation factor 4E)
- EIF4G1 (eukaryotic translation initiation factor 4 gamma 1)
- ENG (endoglin)
- EPHB2 (EPH receptor B2)
- EPO (erythropoietin)
- EPOR (erythropoietin receptor)
- ERBB2 (erb-b2 receptor tyrosine kinase 2)
- ERBB3 (erb-b2 receptor tyrosine kinase 3)
- ERBB4 (erb-b2 receptor tyrosine kinase 4)
- ESR1 (estrogen receptor 1)
- FGF1 (fibroblast growth factor 1)
- FGF2 (fibroblast growth factor 2)
- FOLH1 (folate hydrolase 1)
- FSD1 (fibronectin type III and SPRY domain containing 1)
- FSD1L (fibronectin type III and SPRY domain containing 1 like)
- GDNF (glial cell derived neurotrophic factor)
- GSTP1 (glutathione S-transferase pi 1)
- HEY2 (hes related family bHLH transcription factor with YRPW motif 2)
- HGF (hepatocyte growth factor)
- HMHB1 (histocompatibility minor HB-1)
- HRAS (HRas proto-oncogene, GTPase)
- IFI27 (interferon alpha inducible protein 27)
- IL34 (interleukin 34)
- IL6 (interleukin 6)
- ITGA4 (integrin subunit alpha 4)
- KARS1 (lysyl-tRNA synthetase 1)
- KLF11 (KLF transcription factor 11)
- KRAS (KRas proto-oncogene, GTPase)
- KRT81 (keratin 81)
- KRT86 (keratin 86)
- LAMP2 (lysosome associated membrane protein 2)
- LIMK1 (LIM domain kinase 1)
- LZTR1 (leucine zipper like post translational regulator 1)
- MAPK1 (mitogen-activated protein kinase 1)
- MDM2 (MDM2 proto-oncogene)
- MET (MET proto-oncogene, receptor tyrosine kinase)
- MIB1 (MIB E3 ubiquitin protein ligase 1)
- MKI67 (marker of proliferation Ki-67)
- MMP2 (matrix metallopeptidase 2)
- MMP9 (matrix metallopeptidase 9)
- MT-CO2 (mitochondrially encoded cytochrome c oxidase II)
- MTOR (mechanistic target of rapamycin kinase)
- NF1 (neurofibromin 1)
- NF2 (NF2, moesin-ezrin-radixin like (MERLIN) tumor suppressor)
- NLRP3 (NLR family pyrin domain containing 3)
- NOS3 (nitric oxide synthase 3)
- NRG1 (neuregulin 1)
- NRP1 (neuropilin 1)
- NRTN (neurturin)
- PCNA (proliferating cell nuclear antigen)
- PEG10 (paternally expressed 10)
- PIEZO1 (piezo type mechanosensitive ion channel component 1 (Er blood group))
- PIK3CA (phosphatidylinositol-4,5-bisphosphate 3-kinase catalytic subunit alpha)
- PPP1R14A (protein phosphatase 1 regulatory inhibitor subunit 14A)
- PRDX2 (peroxiredoxin 2)
- PRKAR1A (protein kinase cAMP-dependent type I regulatory subunit alpha)
- PSMD9 (proteasome 26S subunit, non-ATPase 9)
- PTEN (phosphatase and tensin homolog)
- PTGS2 (prostaglandin-endoperoxide synthase 2)
- RASSF1 (Ras association domain family member 1)
- RB1 (RB transcriptional corepressor 1)
- SCN5A (sodium voltage-gated channel alpha subunit 5)
- SEMA3B (semaphorin 3B)
- SLC12A2 (solute carrier family 12 member 2)
- SLC26A4 (solute carrier family 26 member 4)
- SMARCB1 (SWI/SNF related BAF chromatin remodeling complex subunit B1)
- SMG8 (SMG8 nonsense mediated mRNA decay factor)
- SMS (spermine synthase)
- SOD2 (superoxide dismutase 2)
- SPP1 (secreted phosphoprotein 1)
- STAT1 (signal transducer and activator of transcription 1)
- TGFA (transforming growth factor alpha)
- TGFB1 (transforming growth factor beta 1)
- THBS1 (thrombospondin 1)
- TICAM2 (TIR domain containing adaptor molecule 2)
- TMED7 (transmembrane p24 trafficking protein 7)
- TMED7-TICAM2 (TMED7-TICAM2 readthrough)
- TMEM165 (transmembrane protein 165)
- TNF (tumor necrosis factor)
- TP53 (tumor protein p53)
- TRPV4 (transient receptor potential cation channel subfamily V member 4)
- TSC1 (TSC complex subunit 1)
- TSC2 (TSC complex subunit 2)
- VEGFA (vascular endothelial growth factor A)
- WT1 (WT1 transcription factor)
- ZAR1 (zygote arrest 1)
- ZNRD2 (zinc ribbon domain containing 2)

Gene list: Acoustic Neuroma
Link: https://www.disgenet.org/browser/0/1/0/C0027859
